Disease: 2-oxo-hept-3-ene-1,7-dioate hydratase activity
Species: Homo sapiens
Database: DisGeNET, all sources
UMLS: C1150929
Class: Molecular Function

Score 0.3 or more (14):
ACVRL1, AQP1, BMPR2, CAV1, ENG, GDF2, KCNK3, SMAD1, SMAD4, SMAD9, TBX4, SOX17, ATP13A3, EIF2AK4
